Curated Gene Ontology annotations of one organism
Evidence codes: ISS sequence or structural similarity

3'-5' DNA helicase activity (molecular function, GO:0043138)
- E1 (Replication protein E1): enables, ISS

ATP hydrolysis activity (molecular function, GO:0016887)
- E1: enables, ISS

host cell nucleus (cellular component, GO:0042025)
- E1: located in, ISS

Organism: Papillomavirus sylvilagi (STRAIN WASHINGTON B)
